Organism: Homo sapiens
Source: Harmonizome
curated annotations of genes with molecular functions

RPS6KA4, RPS6KA5, VRK1 (histone H3S10 kinase activity; Catalysis of the transfer of a phosphate group to the serine-10 residue of the N-terminal tail of histone H3. (Gene Ontology, GO_0035175))
MYSM1, RNF2, USP16, USP22, USP49, USP51 (histone deubiquitinase activity)
SIDT1, SIDT2 (RNA transmembrane transporter activity; Catalysis of the transfer of RNA, ribonucleic acid, from one side of a membrane to the other. (Gene Ontology, GO_0051033))
KAT2A (histone H3K9 acetyltransferase activity)
SLC25A17, SLC25A42 (AMP transmembrane transporter activity; Catalysis of the transfer of AMP, adenosine monophosphate, from one side of a membrane to the other. (Gene Ontology, GO_0080122))
PKLR, PKM (pyruvate kinase activity; Catalysis of the reaction: ATP + pyruvate = ADP + phosphoenolpyruvate. (Gene Ontology, GO_0004743))
ADAMTS8 (low-affinity phosphate transmembrane transporter activity; Catalysis of the transfer of phosphate from one side of the membrane to the other. In low-affinity transport the transporter is able to bind the solute only if it is present at very high concentrations. (Gene Ontology, GO_0009673))
SLC25A17 (FMN transmembrane transporter activity; Enables the directed movement of flavine mononucleotide (FMN) into, out of or within a cell, or between cells. (Gene Ontology, GO_0044610))
HYAL2, SPAM1 (hyaluronoglucuronidase activity; Catalysis of the random hydrolysis of 1,3-linkages between beta-D-glucuronate and N-acetyl-D-glucosamine residues in hyaluronate. (Gene Ontology, GO_0033906))
RPS6KA4, RPS6KA5 (histone H3S28 kinase activity)
BMI1, RNF2, UBE2I (RING-like zinc finger domain binding; Interacting selectively and non-covalently with a RING-like zinc finger domain domain of a protein. The RING-like domain is a zinc finger domain that is related to the C3HC4 RING finger domain. (Gene Ontology, GO_0071535))
LRRC8A, SLC19A1 (cyclic-GMP-AMP transmembrane transporter activity)
DCPS, DXO (mRNA 5'-diphosphatase activity; Catalysis of the removal of a 5' terminal pyrophosphate from the 5'-triphosphate end of an RNA, leaving a 5'-monophosphate end. (Gene Ontology, GO_0034353))
AHDC1, RUVBL2 (promoter-enhancer loop anchoring activity)
NAT10 (mRNA N-acetyltransferase activity)
TUT1, TUT4, TUT7 (RNA uridylyltransferase activity; Catalysis of the reaction: UTP + RNA(n) = diphosphate + RNA(n+1). (Gene Ontology, GO_0050265))
GET1, HDGFL2, TAF1, TAF7 (H3K27me3 modified histone binding; Interacting selectively and non-covalently with a histone H3 in which the lysine residue at position 27 has been modified by trimethylation. (Gene Ontology, GO_0061628))
APLP1 (alpha-2B adrenergic receptor binding; Interacting selectively and non-covalently with an alpha-2B adrenergic receptor. (Gene Ontology, GO_0031695))
EP300 (histone lactyltransferase activity)
NUCLEOLIN, SETMAR, SRSF1, TOPORS (DNA topoisomerase binding; Interacting selectively and non-covalently with a DNA topoisomerase. (Gene Ontology, GO_0044547))
BCDIN3D, HENMT1 (small RNA 2'-O-methyltransferase activity)
BCDIN3D, FTSJ3, HENMT1, MRM1, MRM2, MRM3 (RNA 2'-O-methyltransferase activity)
FGGY (D-ribulokinase activity)
NUDT15, NUDT18, NUDT5 (8-oxo-dGDP phosphatase activity; Catalysis of the reaction 8-oxo-dGDP + H2O = 8-oxo-dGMP + phosphate. (Gene Ontology, GO_0044715))
SLC35A2, SLC35A3, SLC35B1 (UDP-galactose transmembrane transporter activity; Catalysis of the transfer of a UDP-galactose from one side of the membrane to the other. UDP-galactose is a substance composed of galactose in glycosidic linkage with uridine diphosphate. (Gene Ontology, GO_0005459))
SLC5A1, SLC5A3 (fucose transmembrane transporter activity)
GGT1, GGT5 (peptidyltransferase activity)
SLC5A1, SLC5A2 (alpha-glucoside transmembrane transporter activity)
AKR1C1 (androsterone dehydrogenase (B-specific) activity; Catalysis of the reaction: NAD(P)+ + androsterone = NAD(P)H + H+ + 5-alpha-androstane-3,17-dione. The reaction is B-specific (i.e. the pro-S hydrogen is transferred from the 4-position of reduced nicotinamide cofactor) with respect to NAD(P)+. (Gene Ontology, GO_0047042))
CRAT (carnitine O-acetyltransferase activity; Catalysis of the reaction: acetyl-CoA + carnitine = (R)-O-acetylcarnitine + CoA. (Gene Ontology, GO_0004092))

Collection: GO Molecular Function Annotations 2023
